Mannose-6-phosphate receptor binding domain
Homo sapiens, Harmonizome dataset InterPro Predicted Protein Domain Annotations

Link: https://www.ebi.ac.uk/interpro/entry/IPR009011
Set type: protein domain
Association: protein-protein domain associations by sequence similarity to domain signatures
Measurement: association by computational motif search

Genes (8):
PRKCSH ELAPOR1 ELAPOR2 GNPTG IGF2R M6PR OS9 ERLEC1
